Organism: Homo sapiens
Source: Alliance of Genome Resources disease annotations
Evidence codes: IDA direct assay; IEP expression pattern; IGI genetic interaction

Associated genes (4):
- CA12 (carbonic anhydrase 12): marker, IEP PMID:28304380
- CTNNB1 (catenin beta 1): implicated, IDA PMID:19101982
- FGFR1 (fibroblast growth factor receptor 1): marker, IEP PMID:24925055
- PRKACA (protein kinase cAMP-activated catalytic subunit alpha): implicated, IGI PMID:27027723

Disease: fibrolamellar carcinoma
A hepatocellular carcinoma characterized microscopically by laminated fibrous layers interspersed between the tumour cells. The polygonal, deeply eosinophilic tumor cells arise in non-cirrhotic livers.
Identifier: DOID:5015
Synonyms: fibrolamellar hepatocellular carcinoma; fibrolamellar variant of hepatocellular carcinoma; hepatocellular carcinoma (fibrolamellar variant); oncocytic hepatocellular tumor
Parent terms: is a hepatocellular carcinoma
